Cleft Palate
Homo sapiens, Harmonizome dataset HuGE Navigator Gene-Phenotype Associations

An orofacial cleft characterized by a fissure of the soft and/or hard palate, due to faulty fusion of the two plates of the skull that form the hard palate. (Human Disease Ontology, DOID_674)

Set type: phenotype
Association: gene-phenotype associations by automated GWAS curation
Measurement: genetic association by text-mining

Genes (534):
BMP2, FOXC2, DMGDH, PON1, CYP2D6, TGFBR3, CHD7, SP8, RAI1, BCL3, TBX22, NAT1, TYMS, COL27A1, MMP3, FLNB, CYP1A1, GLI3, TRPS1, MECOM, ADH1C, FGFBP1, CYP1B1, MSX2, GOLGA1,
ADH1B, TP63, TNNT3, TGFB3, EYA1, EVC2, STAT5B, KRT18, ADH5, SCN3B, PKP1, SOX5, PRSS35, FGF4, MYC, PITX2, SLC39A1, VCL, ERCC2, UFD1, MN1, PEMT, SMC2, FGF9, QRSL1,
LEFTY1, AHR, CRHR1, MAT1A, MMEL1, STX18, ADAM17, JAG1, TBX4, BSPRY, MTHFR, TNS1, SLC39A3, PDGFC, WNT3, BAMBI, GAD2, KREMEN1, SLC12A5, COMT, WNT11, MORN5, EVC, NR3C1, MARK4,
GLI2, MKX, ATIC, EMX2, EGR3, LIPC, GABRB3, TGFBR2, CHDH, CRB2, FN1, CRABP1, SHFM3, SHH, BMPR1A, SKI, SPAM1, SLC19A1, PAPPA, TCN2, ZNF202, PRUNE1, IRF9, LINC00474, ESR1,
SLC30A1, TNC, PAK1IP1, CHRNA4, CYP2E1, HOXA7, BARX1, TBX21, CHUK, MAF, SP100, ZNF385B, ALX4, SALL2, GDF6, DMD, DLX2, PAX3, CETP, RSPO3, NSD2, FBP1, FOXN1, WDR1, MMP13,
WHRN, FZD10, FGFR3, EGF, HDAC4, DVL2, GIPC2, GREM1, GNMT, VAX1, ROR2, FZD7, TTF2, PIPOX, AXIN2, PCYT1A, CASR, LEFTY2, DHCR24, APOE, BMP10, MIR140, HSP90AA1, ARVCF, SALL1,
LPL, SPPL2C, SNAP91, GSTT1, MAT2A, PRR20A, DCPH1, TIMP3, SNX3, DVL1, SLC25A25, NRXN3, ARNT2, MTHFD1L, PHF8, CDH1, ISL1, NPY, PBX3, RET, PAX8, NOTCH3, ARNT, SERPINA6, NOS3,
AUH, TBX15, SUGT1P4-STRA6LP-CCDC180, GJA1, MTR, ADH1A, PEX7, ZNF618, FST, WNT3A, PAX7, GABRA6, EPHX1, DCAF4L2, CRMP1, MLPH, MYL2, SALL4, FOLH1, MAT2B, APOC2, FOXO3, BMP7, AMELX, MTHFD2,
MVB12B, UBE2D3, SNX30, SLC26A2, HS3ST5, PIAS1, PVR, APEX1, FOLR2, OSTM1, KRT14, CYLC2, BMPR2, NR4A3, ZNF236, TCN1, FOXE1, LIMK1, FGFR4, CCT3, LEF1, OR1N2, CCDC26, FOXH1, RNF217,
NAXE, RARB, PAH, SNAI2, NTN1, SATB2, WNT6, HSDL2, MMP9, TMEM38B, INHBB, CTNNB1, NIPBL, SLC7A5, CYP3A7, GABBR2, AXIN1, XRCC3, MAPKAP1, MSX1, MYH14, MT1A, FYN, CHL1, CCR1,
FGF18, HSF2, ASL, RWDD1, FZD8, C1QTNF3, SALL3, SCML4, TWIST1, DLX4, IDH1, IKBKE, TGFB1, CFC1, FGFR1, COL4A3, CCR6, FGF12, ARHGAP35, CYP1A2, SLC30A4, MAPT, PITX1, ERCC4, APC,
PTCH1, PALM2AKAP2, UGT1A7, FGF10, SAR1A, ESR2, DHFR, MTHFS, OFC1, RIPK3, FKBP5, PRRX1, RARG, JAG2, TTLL11, FTCD, ARHGAP29, OFD1, ETV5, IFNK, RPL12, AIP, FOLR1, MTHFD1, FSCN1,
GRID2, NR6A1, MTRF1L, SASH1, PTCH2, APOA1, C9orf43, NECTIN1, NOG, CHKA, SLC2A9, IRF6, SPPL3, EDN1, SOX9, MAFB, CLPTM1, GSTA4, SMAD1, TNFRSF10B, ITGB3, ADTRP, SMAD2, LMX1B, TMEFF1,
DLX6, FGF5, CEACAM19, ARMC2, SPP1, TGFBR1, GSTM1, FOLR3, PITPNC1, MMP14, NNMT, OSR1, SHMT1, ELAVL2, SLC2A12, GSTM3, FRAS1, TGFA, ZNF462, SUMO1, TBK1, CD44, ERBB2, SULT1A1, HOXB6,
HAND2, MSC, GSTP1, WNT10A, TGIF1, SLC6A4, TFAP2A, EGFR, PAX9, FGF1, DLX3, FOXF2, SCD5, SLC25A13, BMP4, SNAI1, ALX3, INHBA, FGF8, DEFB1, FGF7, FAM120C, SPTLC1, SIX3, BMP6,
CDKN1C, AHCY, NPPB, APOB, TIMP2, NQO1, PAX6, SOX1, SPRY2, GADD45G, LDLR, TBC1D2, BHMT2, STK32B, AMT, WNT7A, PTPN11, PDGFRA, WNT5A, KCNJ2, SUMO3, GART, LHX8, LCAT, DPF3,
NBN, RXRG, SERINC1, EPHB3, DSP, NECTIN3, NT5DC1, CKM, SHMT2, SMAD3, FILIP1L, WNK1, WNK3, MID1, CRISPLD2, PTPN3, ALDH1A1, LAMA4, FOXP2, BHMT, ABCA1, PTEN, XRCC1, PDSS2, ASS1,
MMP25, SMAD4, LORICRIN, HNF1A, SLC7A11, CRISPLD1, ZNF189, SLC30A5, OSR2, MT4, BAALC, ROR1, NAT2, PRDM16, DLX5, TBX10, WNT7B, GJB2, THADA, PAFAH1B1, MMP1, ABCA4, FZD4, STAT3, ZEB2,
SDC2, EPS15, PIAS2, RARA, RFC1, FGF2, RYK, HEMGN, CBS, TULP3, COL4A4, HIC1, BARX2, TP73, ATR, PKN2, TCOF1, SH2D3C, SUSD1, SC5D, POMT1, HIF1A, EPHB2, CRELD1, COL11A2,
TGFB2, ANKS6, MAOA, FZD1, WSB1, FOXN3, IKZF3, CUX2, TRMO, CTH, WNT9B, F13A1, TPH2, HSD11B2, GAD1, TCF21, TBX1, ADH4, MTRR, SET, ESRRB, OGG1, CDH2, STOM, BMPR1B,
FGFR2, RBFOX3, VAX2, COL8A1, TAAR6, HYAL1, COL2A1, TRIM14, RUNX2, WNT8A, GSK3B, CCL2, NRXN2, MYH9, SUMO2, FZD2, ACTN1, GDF1, OR1K1, PRRX2, WNT4, COL11A1, ALDH1L1, DENND1A, DLX1,
DKK1, ABCB1, MLLT3, THRB, DHCR7, APOA5, TLR4, NECTIN2, MMP2
